GO term: positive regulation of ERAD pathway
Species: Homo sapiens
Database: Gene Ontology annotations
Description: Any process that activates or increases the frequency, rate or extent of ERAD pathway.
Identifier: GO:1904294
Synonyms: positive regulation of endoplasmic reticulum-associated degradation; up regulation of endoplasmic reticulum-associated degradation; up regulation of ERAD pathway; up-regulation of endoplasmic reticulum-associated degradation; up-regulation of ERAD pathway; upregulation of endoplasmic reticulum-associated degradation
Parent terms: is a positive regulation of proteasomal protein catabolic process; is a regulation of ERAD pathway; is a positive regulation of response to endoplasmic reticulum stress
Regulates: positively regulates ERAD pathway
Aspect: biological process
Evidence codes: IBA biological aspect of ancestor; IDA direct assay; IEA electronic annotation; IGI genetic interaction; IMP mutant phenotype; TAS traceable author statement

Genes annotated directly (19):
- BCAP31 (B cell receptor associated protein 31): involved in, IGI with DERL1 (has input CFTR) PMID:18555783
- TMX1 (thioredoxin related transmembrane protein 1): involved in, IDA PMID:29932915
- BAG6 (BAG cochaperone 6): involved in, IMP PMID:24424410
- RNF185 (ring finger protein 185): involved in, IMP PMID:27485036
- UBQLN1 (ubiquilin 1): involved in, IMP PMID:18307982; IEA
- XBP1 (X-box binding protein 1): involved in, TAS PMID:22013210
- UBQLN2 (ubiquilin 2): involved in, IMP PMID:18307982; IEA
- TMEM259 (transmembrane protein 259): involved in, IBA; IEA
- USP13 (ubiquitin specific peptidase 13): involved in, IMP PMID:24424410
- STUB1 (STIP1 homology and U-box containing protein 1): involved in, IMP PMID:26265139
- RNFT2 (ring finger protein, transmembrane 2): involved in, IEA
- SIK2 (salt inducible kinase 2): involved in, IDA PMID:24129571
- ATXN3L (ataxin 3 like): involved in, IBA
- RNFT1 (ring finger protein, transmembrane 1): involved in, IMP PMID:27485036; IEA; IBA
- NFE2L2 (NFE2 like bZIP transcription factor 2): involved in, TAS PMID:23800989
- HERPUD1 (homocysteine inducible ER protein with ubiquitin like domain 1): involved in, IMP PMID:18307982; IDA PMID:22045699
- ATXN3 (ataxin 3): involved in, IMP PMID:17000876; IBA
- SGTA (small glutamine rich tetratricopeptide repeat co-chaperone alpha): involved in, IMP PMID:23246001
- CAV1 (caveolin 1): involved in, IMP (part of cellular response to misfolded protein) PMID:24089527
